# JUN (Jun proto-oncogene, AP-1 transcription factor subunit) (part 1 of 2)

Organism: Homo sapiens
Source: TFLink, small-scale evidence

Targets (344):
- CYP27B1: chromatin immunoprecipitation assay, inferred by curator [GTRD, TRED]; PMID 27924024, 17202159
- NTRK1: chromatin immunoprecipitation assay, electrophoretic mobility shift assay, inferred by curator [GTRD, HTRI, ReMap, TRED]; PMID 29126285, 27924024, 17202159, 15870692, 22900683
- IER5: chromatin immunoprecipitation assay, inferred by curator [GTRD, ReMap, TRED]; PMID 29126285, 27924024, 17202159
- GNRH1: chromatin immunoprecipitation assay, inferred by curator [GTRD, TRED]; PMID 27924024, 17202159
- GALC (galactosylceramidase): chromatin immunoprecipitation assay, inferred by curator [GTRD, TRED]; PMID 27924024, 17202159
- IL2: chromatin immunoprecipitation assay, electrophoretic mobility shift assay, inferred by curator [HTRI, IntAct_via_DoRothEA, KEGG_via_DoRothEA, ReMap, TRED, TRRD_via_DoRothEA, TRRUST]; PMID 29126285, 20557936, 8468462, 7642615, 11752324, 24234451 and 4 more
- LENEP: chromatin immunoprecipitation assay, inferred by curator [GTRD, ReMap, TRED]; PMID 29126285, 27924024, 17202159
- AMD1: chromatin immunoprecipitation assay, inferred by curator [GTRD, ReMap, TRED]; PMID 29126285, 27924024, 17202159
- MGMT: chromatin immunoprecipitation assay, inferred by curator [GTRD, TRRUST]; PMID 9731508, 29087512, 27924024
- EGR1: chromatin immunoprecipitation assay, inferred by curator [GTRD, ReMap, TRED]; PMID 29126285, 27924024, 17202159
- CD44: chromatin immunoprecipitation assay, inferred by curator [GTRD, ReMap, TRED]; PMID 29126285, 27924024, 17202159
- CCL5: chromatin immunoprecipitation assay, inferred by curator [GTRD, TRED, TRRD_via_DoRothEA, TRRUST]; PMID 11413310, 11752324, 27924024, 17202159, 29087512
- DMD: chromatin immunoprecipitation assay, inferred by curator [GTRD, TRED]; PMID 27924024, 17202159
- PTX3: chromatin immunoprecipitation assay, inferred by curator [GTRD, ReMap, TRED]; PMID 29126285, 27924024, 17202159
- NOL3: chromatin immunoprecipitation assay, inferred by curator [GTRD, ReMap, TRED]; PMID 29126285, 27924024, 17202159
- RELB: chromatin immunoprecipitation assay, inferred by curator [GTRD, ReMap, TRED, TRRUST]; PMID 29126285, 15596805, 27924024, 17202159, 29087512
- GJA1: chromatin immunoprecipitation assay, inferred by curator [GTRD, TRED, TRRUST]; PMID 17202159, 29087512, 27924024, 10421804
- RB1 (RB transcriptional corepressor 1): chromatin immunoprecipitation assay, inferred by curator [FANTOM4_via_DoRothEA, GTRD, ReMap]; PMID 29126285, 8476221, 27924024, 20211142
- CHGA: chromatin immunoprecipitation assay, inferred by curator [GTRD, TRED]; PMID 27924024, 17202159
- MELTF: chromatin immunoprecipitation assay, inferred by curator [GTRD, ReMap, TRRUST]; PMID 8836133, 29087512, 29126285, 27924024
- TIMP1: chromatin immunoprecipitation assay, inferred by curator [GTRD, ReMap, TRED]; PMID 29126285, 27924024, 17202159
- ABCB1: inferred by curator [TRED, TRRUST]; PMID 17202159, 29087512, 10369069
- TNC: chromatin immunoprecipitation assay, inferred by curator [GTRD, ReMap, TRED, TRRUST]; PMID 29126285, 27924024, 17202159, 29087512, 9154819
- PGR: chromatin immunoprecipitation assay, inferred by curator [GTRD, HTRI, TRED, TRRUST]; PMID 12446585, 27924024, 14684847, 17202159, 29087512, 22900683
- CD79A: inferred by curator [TRED]; PMID 17202159
- LBP: chromatin immunoprecipitation assay, inferred by curator [GTRD, TRED, TRRUST]; PMID 15114678, 17202159, 29087512, 27924024
- SELE: chromatin immunoprecipitation assay, inferred by curator [GTRD, TRED]; PMID 27924024, 17202159
- FOSL1: chromatin immunoprecipitation assay, inferred by curator [FANTOM4_via_DoRothEA, GTRD, ReMap, TRED, TRRUST]; PMID 29126285, 20211142, 17082637, 27924024, 15806162, 13679379 and 2 more
- DCN: chromatin immunoprecipitation assay, inferred by curator [GTRD, TRRUST]; PMID 29087512, 8798756, 27924024
- ATF3: chromatin immunoprecipitation assay, inferred by curator [GTRD, ReMap, TRED, TRRUST]; PMID 29126285, 8576171, 27924024, 17202159, 29087512
- PTGS1: chromatin immunoprecipitation assay, inferred by curator [GTRD, TRED]; PMID 27924024, 17202159
- MYC: chromatin immunoprecipitation assay, inferred by curator [FANTOM4_via_DoRothEA, GTRD, IntAct_via_DoRothEA, ReMap, TRED, TRRUST]; PMID 29126285, 2498162, 24234451, 12695333, 25303530, 20211142 and 5 more
- SLPI: chromatin immunoprecipitation assay, inferred by curator [GTRD, ReMap, TRED]; PMID 29126285, 27924024, 17202159
- IL2RB: chromatin immunoprecipitation assay, inferred by curator [GTRD, ReMap, TRED]; PMID 29126285, 27924024, 17202159
- NAMPT: chromatin immunoprecipitation assay, inferred by curator [GTRD, TRRUST]; PMID 27924024, 29087512, 16701870
- PDPK1: chromatin immunoprecipitation assay, inferred by curator [GTRD, ReMap, TRRUST]; PMID 29087512, 29126285, 27924024, 19910471
- MTHFR: chromatin immunoprecipitation assay, inferred by curator [GTRD, TRED]; PMID 27924024, 17202159
- ESR1: chromatin immunoprecipitation assay, inferred by curator [GTRD, TRED]; PMID 27924024, 17202159
- POLA2: chromatin immunoprecipitation assay, inferred by curator [GTRD, ReMap, TRED]; PMID 29126285, 27924024, 17202159
- ADH7: inferred by curator [TRED]; PMID 17202159
- CBS: inferred by curator [TRED]; PMID 17202159
- CGA: chromatin immunoprecipitation assay, inferred by curator [GTRD, TRED]; PMID 27924024, 17202159
- SERPINE1: chromatin immunoprecipitation assay, inferred by curator [GTRD, ReMap, TRED]; PMID 29126285, 27924024, 17202159
- TNFRSF1B (TNF receptor superfamily member 1B): chromatin immunoprecipitation assay, inferred by curator [GTRD, ReMap, TRRUST]; PMID 29126285, 29087512, 9743209, 27924024
- IL12B: chromatin immunoprecipitation assay, inferred by curator [GTRD, ReMap, TRED, TRRUST]; PMID 29126285, 27924024, 14688340, 17202159, 29087512
- SOD1: chromatin immunoprecipitation assay, inferred by curator [GTRD, ReMap, TRED]; PMID 29126285, 27924024, 17202159
- CYP19A1: chromatin immunoprecipitation assay, inferred by curator [GTRD, TRED, TRRUST]; PMID 17202159, 16810058, 29087512, 27924024
- DPYD: chromatin immunoprecipitation assay, inferred by curator [GTRD, ReMap, TRED]; PMID 29126285, 27924024, 17202159
- IL1A: chromatin immunoprecipitation assay, electrophoretic mobility shift assay, inferred by curator [GTRD, HTRI, KEGG_via_DoRothEA, ReMap, TRRUST]; PMID 29126285, 27899662, 27924024, 29087512, 8688489, 22900683
- BEX2: chromatin immunoprecipitation assay, inferred by curator [GTRD, ReMap, TRRUST]; PMID 21384344, 29087512, 29126285, 27924024
- CA2: chromatin immunoprecipitation assay, inferred by curator [GTRD, ReMap, TRRUST]; PMID 11382925, 29087512, 29126285, 27924024
- DHX8: chromatin immunoprecipitation assay, inferred by curator [GTRD, ReMap, TRED]; PMID 29126285, 27924024, 17202159
- PRNP: chromatin immunoprecipitation assay, inferred by curator [GTRD, ReMap, TRED]; PMID 29126285, 27924024, 17202159
- BRCA1: chromatin immunoprecipitation assay, inferred by curator [GTRD, IntAct_via_DoRothEA, ReMap, TRRUST]; PMID 29126285, 24234451, 17434164, 23339184, 27924024, 29087512
- GYG1: chromatin immunoprecipitation assay, inferred by curator [GTRD, ReMap, TRED]; PMID 29126285, 27924024, 17202159
- PLAU: chromatin immunoprecipitation assay, inferred by curator [GTRD, ReMap, TRRUST]; PMID 29126285, 11774399, 10454570, 27924024, 29087512
- CD69: chromatin immunoprecipitation assay, inferred by curator [ReMap, TRED]; PMID 29126285, 17202159
- FOLH1B: inferred by curator [TRED]; PMID 17202159
- APP: chromatin immunoprecipitation assay, electrophoretic mobility shift assay, inferred by curator [GTRD, HTRI, ReMap, TRED, TRRUST]; PMID 29126285, 8015372, 27924024, 17202159, 29087512, 22900683
- KCNN3: chromatin immunoprecipitation assay, inferred by curator [GTRD, ReMap, TRED]; PMID 29126285, 27924024, 17202159
- TNF (tumor necrosis factor): chromatin immunoprecipitation assay, inferred by curator [GTRD, KEGG_via_DoRothEA, TRED, TRRD_via_DoRothEA, TRRUST]; PMID 10748079, 11752324, 27899662, 10688670, 9566900, 7896795 and 5 more
- VCAM1: chromatin immunoprecipitation assay, inferred by curator [GTRD, KEGG_via_DoRothEA, TRED, TRRUST]; PMID 27899662, 16271621, 27924024, 17202159, 29087512
- OPRM1: inferred by curator [TRRUST]; PMID 29087512, 18523482
- TNFRSF8: chromatin immunoprecipitation assay, inferred by curator [GTRD, ReMap, TRED]; PMID 29126285, 27924024, 17202159
- PDHA1: chromatin immunoprecipitation assay, inferred by curator [GTRD, ReMap, TRED, TRRUST]; PMID 29126285, 27924024, 17202159, 29087512, 8476854
- CCK: chromatin immunoprecipitation assay, inferred by curator [GTRD, TRRUST]; PMID 1360635, 29087512, 27924024
- IFNB1: inferred by curator [TRED, TRRUST]; PMID 17202159, 29087512, 10848607
- PON1: chromatin immunoprecipitation assay, electrophoretic mobility shift assay, inferred by curator [GTRD, HTRI]; PMID 27924024, 22900683, 21044622
- PTGDS: chromatin immunoprecipitation assay, inferred by curator [GTRD, TRED]; PMID 27924024, 17202159
- HOXA5: chromatin immunoprecipitation assay, inferred by curator [GTRD, TRED]; PMID 27924024, 17202159
- MDM2 (MDM2 proto-oncogene): chromatin immunoprecipitation assay, inferred by curator [GTRD, ReMap, TRED]; PMID 29126285, 27924024, 17202159
- ACTA1 (actin alpha 1, skeletal muscle): chromatin immunoprecipitation assay, inferred by curator [GTRD, ORegAnno, TRRUST]; PMID 1460048, 29087512, 26578589, 27924024
- BFSP2: inferred by curator [TRED]; PMID 17202159
- MYB: chromatin immunoprecipitation assay, inferred by curator [FANTOM4_via_DoRothEA, GTRD, ReMap, TRED, TRRD_via_DoRothEA, TRRUST]; PMID 29126285, 11752324, 20211142, 27924024, 17202159, 29087512 and 1 more
- NTRK3: chromatin immunoprecipitation assay, inferred by curator [GTRD, TRED]; PMID 27924024, 17202159
- PCK2: chromatin immunoprecipitation assay, inferred by curator [GTRD, ReMap, TRRUST]; PMID 27924024, 29087512, 29126285, 1325459
- CLDN2: chromatin immunoprecipitation assay, inferred by curator [GTRD, IntAct_via_DoRothEA, ReMap]; PMID 22546605, 29126285, 27924024, 24234451
- GSTP1: chromatin immunoprecipitation assay, inferred by curator [GTRD, ReMap, TRRUST]; PMID 8206948, 29087512, 29126285, 27924024
- AGTR2: inferred by curator [TRED]; PMID 17202159
- PITX3 (paired like homeodomain 3): chromatin immunoprecipitation assay, inferred by curator [GTRD, ReMap, TRED]; PMID 29126285, 27924024, 17202159
- NQO1: chromatin immunoprecipitation assay, electrophoretic mobility shift assay, inferred by curator [GTRD, HTRI, ReMap, TRRD_via_DoRothEA, TRRUST]; PMID 29126285, 11752324, 11035254, 8004128, 27924024, 29087512 and 2 more
- DEFB104A;DEFB104B: inferred by curator [TRED]; PMID 17202159
- THBS1: chromatin immunoprecipitation assay, inferred by curator [GTRD, ReMap, TFactS_via_DoRothea]; PMID 22761861, 29126285, 27924024, 15365249
- CDKN1A: chromatin immunoprecipitation assay, inferred by curator [GTRD, TRED, TRRUST]; PMID 21278055, 27924024, 17202159, 29087512, 18094076
- STIM1: chromatin immunoprecipitation assay, inferred by curator [GTRD, IntAct_via_DoRothEA]; PMID 25016017, 27924024, 24234451
- BCL2L1: chromatin immunoprecipitation assay, inferred by curator [GTRD, ReMap, TRRUST]; PMID 27924024, 29087512, 29126285, 16911523
- CYP3A4: chromatin immunoprecipitation assay, inferred by curator [GTRD, ORegAnno]; PMID 14742674, 27924024, 26578589
- VIP (vasoactive intestinal peptide): inferred by curator [TRED]; PMID 17202159
- SLC3A2: chromatin immunoprecipitation assay, inferred by curator [GTRD, ReMap, TRED]; PMID 29126285, 27924024, 17202159
- PTGS2: chromatin immunoprecipitation assay, inferred by curator [GTRD, HTRI, ReMap, TRED, TRRUST]; PMID 11278336, 9620167, 12057991, 29126285, 15772294, 17556653 and 7 more
- EMILIN1: chromatin immunoprecipitation assay, inferred by curator [GTRD, ReMap, TRED]; PMID 29126285, 27924024, 17202159
- IL17F: inferred by curator [TRED]; PMID 17202159
- TNFSF15: chromatin immunoprecipitation assay, inferred by curator [GTRD, IntAct_via_DoRothEA]; PMID 24234451, 27924024, 23642711
- NEFL: chromatin immunoprecipitation assay, inferred by curator [GTRD, TRRUST]; PMID 29087512, 27924024, 8180132
- IL5: chromatin immunoprecipitation assay, inferred by curator [GTRD, ORegAnno, PAZAR, ReMap, TRED]; PMID 29126285, 26578589, 18971253, 27924024, 17202159
- UGT2B15: chromatin immunoprecipitation assay, electrophoretic mobility shift assay, inferred by curator [GTRD, HTRI, IntAct_via_DoRothEA, ReMap, TRRUST]; PMID 29126285, 24234451, 19487245, 27924024, 29087512, 22900683
- SOD2: chromatin immunoprecipitation assay, inferred by curator [GTRD, TRRUST]; PMID 15330761, 29087512, 27924024
- TERT: chromatin immunoprecipitation assay, inferred by curator [GTRD, TRRUST]; PMID 20842112, 29087512, 27924024
- RARG: chromatin immunoprecipitation assay, inferred by curator [GTRD, TRRUST]; PMID 27924024, 29087512, 9377582
- TH: chromatin immunoprecipitation assay, inferred by curator [GTRD, TRED]; PMID 27924024, 17202159
- DHX34: chromatin immunoprecipitation assay, inferred by curator [GTRD, ReMap, TRED]; PMID 29126285, 27924024, 17202159
- OAS2: chromatin immunoprecipitation assay, inferred by curator [GTRD, ReMap, TRED]; PMID 29126285, 27924024, 17202159
- MGAT5B: chromatin immunoprecipitation assay, inferred by curator [GTRD, ReMap, TRED]; PMID 29126285, 27924024, 17202159
- CCR5: chromatin immunoprecipitation assay, inferred by curator [GTRD, TRED]; PMID 27924024, 17202159
- CSF1: chromatin immunoprecipitation assay, inferred by curator [GTRD, TRRUST]; PMID 29087512, 27924024, 7642615
- AVP: inferred by curator [TRED]; PMID 17202159
- SFTPA1: chromatin immunoprecipitation assay, inferred by curator [ReMap, TRED]; PMID 29126285, 17202159
- SLC38A6 (solute carrier family 38 member 6): chromatin immunoprecipitation assay, inferred by curator [GTRD, ReMap, TRED]; PMID 29126285, 27924024, 17202159
- SP3: chromatin immunoprecipitation assay, inferred by curator [GTRD, ReMap, TFactS_via_DoRothea]; PMID 29126285, 22761861, 18342022, 27924024
- IFNAR1: chromatin immunoprecipitation assay, inferred by curator [GTRD, ReMap, TRED]; PMID 29126285, 27924024, 17202159
- PSORS1C2: inferred by curator [TRED]; PMID 17202159
- ERCC1: chromatin immunoprecipitation assay, inferred by curator [GTRD, ReMap, TRED]; PMID 29126285, 27924024, 17202159
- ITGAX: DNase I footprinting, chromatin immunoprecipitation assay, electrophoretic mobility shift assay, inferred by curator [GTRD, HTRI, ReMap, TRED, TRRD_via_DoRothEA, TRRUST]; PMID 29126285, 11752324, 27924024, 8649405, 17202159, 29087512 and 2 more
- ARNT: chromatin immunoprecipitation assay, inferred by curator [FANTOM4_via_DoRothEA, GTRD, ReMap]; PMID 29126285, 9733792, 27924024, 20211142
- GUCY2C: inferred by curator [TRRUST]; PMID 19150388, 29087512
- IGFBP7: chromatin immunoprecipitation assay, inferred by curator [GTRD, IntAct_via_DoRothEA]; PMID 18267069, 27924024, 24234451
- SERPINB2: chromatin immunoprecipitation assay, inferred by curator [GTRD, ReMap, TRED]; PMID 29126285, 27924024, 17202159
- NAT1 (N-acetyltransferase 1): chromatin immunoprecipitation assay, electrophoretic mobility shift assay, inferred by curator [GTRD, HTRI, TRED]; PMID 17202159, 27924024, 22900683, 12946272
- HEY1: chromatin immunoprecipitation assay, inferred by curator [GTRD, ReMap, TFactS_via_DoRothea, TRRUST]; PMID 15314183, 29126285, 22761861, 27924024, 29087512, 12384550
- CNTN1: chromatin immunoprecipitation assay, inferred by curator [GTRD, ReMap, TRED]; PMID 29126285, 27924024, 17202159
- PTN: chromatin immunoprecipitation assay, inferred by curator [GTRD, ReMap, TRRUST]; PMID 16199533, 29087512, 29126285, 27924024
- APOC3: chromatin immunoprecipitation assay, inferred by curator [GTRD, TRRUST]; PMID 29087512, 27924024, 9760243
- VIM: chromatin immunoprecipitation assay, inferred by curator [GTRD, ORegAnno, ReMap, TRED, TRRD_via_DoRothEA]; PMID 29126285, 11752324, 26578589, 7986748, 27924024, 17202159
- SPRR2A: chromatin immunoprecipitation assay, inferred by curator [ReMap, TRED]; PMID 29126285, 17202159
- LAMA4: chromatin immunoprecipitation assay, inferred by curator [GTRD, TRED]; PMID 27924024, 17202159
- FAS: chromatin immunoprecipitation assay, inferred by curator [GTRD, KEGG_via_DoRothEA, ReMap, TRED, TRRUST]; PMID 29126285, 27899662, 19670268, 10903433, 27924024, 17202159 and 1 more
- EZR: chromatin immunoprecipitation assay, electrophoretic mobility shift assay, inferred by curator [GTRD, HTRI, ReMap, TRRUST]; PMID 19164283, 29126285, 27924024, 29087512, 22900683
- ITGB8: chromatin immunoprecipitation assay, inferred by curator [GTRD, ReMap, TRRUST]; PMID 29087512, 29126285, 27924024, 21878622
- TWF2: chromatin immunoprecipitation assay, inferred by curator [GTRD, ReMap, TRED]; PMID 29126285, 27924024, 17202159
- MMP19: chromatin immunoprecipitation assay, inferred by curator [GTRD, ReMap, TRED]; PMID 29126285, 27924024, 17202159
- HEXB: chromatin immunoprecipitation assay, inferred by curator [GTRD, ReMap, TRED]; PMID 29126285, 27924024, 17202159
- LDHA: chromatin immunoprecipitation assay, inferred by curator [GTRD, ReMap, TRRUST]; PMID 29087512, 9723176, 29126285, 27924024
- MMP2: chromatin immunoprecipitation assay, inferred by curator [GTRD, KEGG_via_DoRothEA, TRED, TRRUST]; PMID 15777790, 27899662, 27924024, 17202159, 29087512
- STAT1: chromatin immunoprecipitation assay, inferred by curator [GTRD, ReMap, TRED]; PMID 29126285, 27924024, 17202159
- ACSL3: chromatin immunoprecipitation assay, inferred by curator [GTRD, ReMap, TRED]; PMID 29126285, 27924024, 17202159
- TNFRSF10A: chromatin immunoprecipitation assay, inferred by curator [GTRD, ReMap, TRED, TRRUST]; PMID 29126285, 12082627, 27924024, 17202159, 29087512
- EHHADH: chromatin immunoprecipitation assay, inferred by curator [GTRD, ReMap, TRED]; PMID 29126285, 27924024, 17202159
- MMP7: chromatin immunoprecipitation assay, inferred by curator [GTRD, ReMap, TFactS_via_DoRothea, TRED, TRRUST]; PMID 29126285, 11774399, 11158322, 12851697, 12958188, 22761861 and 5 more
- NPY: inferred by curator [ORegAnno, PAZAR, TRED, TRRUST]; PMID 8036020, 26578589, 18971253, 17202159, 29087512
- NOS3 (nitric oxide synthase 3): chromatin immunoprecipitation assay, inferred by curator [GTRD, ReMap, TRRUST]; PMID 29126285, 29087512, 11382920, 27924024
- SFTPD: chromatin immunoprecipitation assay, inferred by curator [GTRD, TRED]; PMID 27924024, 17202159
- MEP1B: inferred by curator [TRED]; PMID 17202159
- IBSP: inferred by curator [TRRUST]; PMID 23485603, 29087512, 9084640
- CSF2: chromatin immunoprecipitation assay, inferred by curator [GTRD, ORegAnno, PAZAR, ReMap, TRRD_via_DoRothEA, TRRUST]; PMID 29126285, 11752324, 26578589, 15840658, 18971253, 27924024 and 1 more
- ACSS2 (acyl-CoA synthetase short chain family member 2): chromatin immunoprecipitation assay, inferred by curator [GTRD, TRED]; PMID 27924024, 17202159
- MMP13: chromatin immunoprecipitation assay, inferred by curator [GTRD, ORegAnno, PAZAR, ReMap, TRED, TRRUST]; PMID 29126285, 20338993, 26578589, 18971253, 27924024, 17202159 and 1 more
- NRAS: chromatin immunoprecipitation assay, inferred by curator [GTRD, ReMap, TRED]; PMID 29126285, 27924024, 17202159
- ABCA1: chromatin immunoprecipitation assay, inferred by curator [GTRD, ReMap, TRED]; PMID 29126285, 27924024, 17202159
- MMP25: chromatin immunoprecipitation assay, inferred by curator [GTRD, ReMap, TRRUST]; PMID 17611094, 29087512, 29126285, 27924024
- MAPK8: chromatin immunoprecipitation assay, inferred by curator [GTRD, ReMap, TRRUST]; PMID 29126285, 19324081, 16397260, 27924024, 29087512
- NOS2: inferred by curator [TRED, TRRUST]; PMID 9776360, 12788789, 14962367, 17202159, 29087512
- PRSS21: chromatin immunoprecipitation assay, inferred by curator [GTRD, ReMap, TRED]; PMID 29126285, 27924024, 17202159
- HFE: chromatin immunoprecipitation assay, inferred by curator [GTRD, TRED]; PMID 27924024, 17202159
- IL6: chromatin immunoprecipitation assay, inferred by curator [GTRD, KEGG_via_DoRothEA, ReMap, TRRUST]; PMID 29126285, 27899662, 11120852, 27924024, 20225236, 29087512 and 1 more
- UBTF: chromatin immunoprecipitation assay, inferred by curator [GTRD, ReMap, TRED]; PMID 29126285, 27924024, 17202159
- RHOB: chromatin immunoprecipitation assay, inferred by curator [GTRD, ReMap, TRRUST]; PMID 29126285, 29087512, 21565167, 27924024
- NFKB2: chromatin immunoprecipitation assay, inferred by curator [GTRD, ReMap, TRED, TRRUST]; PMID 29126285, 27924024, 7541912, 17202159, 29087512
- PLAT: chromatin immunoprecipitation assay, inferred by curator [GTRD, ReMap, TRED, TRRUST]; PMID 29126285, 1963081, 27924024, 9851700, 17202159, 29087512
- LCP1: chromatin immunoprecipitation assay, inferred by curator [GTRD, ReMap, TRED]; PMID 29126285, 27924024, 17202159
- SMN1;SMN2: chromatin immunoprecipitation assay, inferred by curator [GTRD, TRRUST]; PMID 29087512, 27924024, 15550677
- GNRHR: inferred by curator [TRED]; PMID 17202159
- CD163: chromatin immunoprecipitation assay, inferred by curator [GTRD, TRED]; PMID 27924024, 17202159
- CDC42: chromatin immunoprecipitation assay, inferred by curator [GTRD, ReMap, TRED]; PMID 29126285, 27924024, 17202159
- CREM: chromatin immunoprecipitation assay, inferred by curator [GTRD, ReMap, TRRUST]; PMID 29126285, 29087512, 21757709, 27924024
- FASN: chromatin immunoprecipitation assay, inferred by curator [GTRD, ReMap, TRED, TRRUST]; PMID 29126285, 19670268, 27924024, 10903433, 17202159, 29087512
- CD80: chromatin immunoprecipitation assay, inferred by curator [GTRD, ReMap, TRED]; PMID 29126285, 27924024, 17202159
- STAR: chromatin immunoprecipitation assay, inferred by curator [GTRD, TRRUST]; PMID 19150388, 29087512, 27924024
- TFF3: chromatin immunoprecipitation assay, inferred by curator [GTRD, TRED]; PMID 27924024, 17202159
- MEF2D: chromatin immunoprecipitation assay, inferred by curator [GTRD, ReMap, TRRUST]; PMID 29087512, 29126285, 27924024, 12054430
- NTS: chromatin immunoprecipitation assay, inferred by curator [GTRD, ReMap, TRED, TRRUST]; PMID 29126285, 7791794, 27924024, 17202159, 29087512
- ICAM1: chromatin immunoprecipitation assay, inferred by curator [GTRD, ReMap, TRED]; PMID 29126285, 27924024, 17202159
- SPRR1B: chromatin immunoprecipitation assay, inferred by curator [GTRD, TRED, TRRUST]; PMID 12682075, 27924024, 17202159, 29087512, 11792626
- F3: chromatin immunoprecipitation assay, inferred by curator [GTRD, KEGG_via_DoRothEA, ReMap, TRED, TRRUST]; PMID 29126285, 27899662, 11057875, 27924024, 17202159, 29087512
- PPARD: chromatin immunoprecipitation assay, inferred by curator [GTRD, HTRI, ReMap, TRRUST]; PMID 29126285, 27924024, 18625220, 29087512, 22900683
